# Activated CD8+ T cell, Brain

Organism: Homo sapiens
Source: CellMarker 2.0
Tissue: Brain
Condition: normal

Marker genes (5):
- CD3: experiment (PMID 31368890)
- CD8α: experiment (PMID 31368890)
- Ki67: experiment (PMID 31368890)
- NFAT: experiment (PMID 31368890)
- PTPRC (protein tyrosine phosphatase receptor type C): reported as CD45; experiment (PMID 31368890)

Cell Ontology: CL:0000625
Papers: Multiplexed imaging of immune cells in staged multiple sclerosis lesions by mass cytometry. eLife 2019 (PMID 31368890)
